Organism: Mus musculus
Source: Alliance of Genome Resources curated wild-type expression
Aspect: anatomical structure

Genes expressed here (28):
- Abca8a (ATP-binding cassette, sub-family A member 8a): (TS28, RNA in situ) PMID:21862448
- Adam11 (a disintegrin and metallopeptidase domain 11): (TS28, RNA in situ) PMID:12088751
- Arc (activity regulated cytoskeletal-associated protein): (TS27, RNA in situ) PMID:25450958; (TS28, RNA in situ) PMID:25450958
- Bsg (basigin): (TS28, RNA in situ) PMID:9572580
- Cbln1 (cerebellin 1 precursor protein): (TS28, RNA in situ) PMID:16930405
- Cbln2 (cerebellin 2 precursor protein): (TS28, RNA in situ) PMID:16930405
- Cdh18 (cadherin 18): (TS28, RNA in situ) PMID:21862448
- Cux1 (cut-like homeobox 1): (TS28, RNA in situ) PMID:15452856
- Cux2 (cut-like homeobox 2): (TS28, RNA in situ) PMID:15452856
- Dmrt2 (doublesex and mab-3 related transcription factor 2): (TS28, RNA in situ) PMID:41630050
- Epha5 (Eph receptor A5): (TS27, knock-in reporter) PMID:19326470; (TS28, knock-in reporter) PMID:19326470
- Foxo6 (forkhead box O6): (TS28, RNA in situ) PMID:12857750; (TS28, RNA in situ) PMID:16326148
- Gabra5 (gamma-aminobutyric acid type A receptor subunit alpha 5): (TS28, RNA in situ) PMID:21862448
- Gadd45a (growth arrest and DNA-damage-inducible 45 alpha): (TS27, RNA in situ) PMID:25450958; (TS28, RNA in situ) PMID:25450958
- Gadd45b (growth arrest and DNA-damage-inducible 45 beta): (TS27, RNA in situ) PMID:25450958; (TS28, RNA in situ) PMID:25450958
- Gadd45g (growth arrest and DNA-damage-inducible 45 gamma): (TS27, RNA in situ) PMID:25450958; (TS28, RNA in situ) PMID:25450958
- Lsamp (limbic system-associated membrane protein): (TS28, knock-in reporter) PMID:24633737
- Npy1r (neuropeptide Y receptor Y1): (TS28, RNA in situ) PMID:9722158
- Npy2r (neuropeptide Y receptor Y2): (TS28, RNA in situ) PMID:9722158
- Ogfrl1 (opioid growth factor receptor-like 1): (TS28, RNA in situ) PMID:21862448
- Pafah1b1 (platelet-activating factor acetylhydrolase, isoform 1b, subunit 1): (TS28, RNA in situ) PMID:22522921
- Pafah1b2 (platelet-activating factor acetylhydrolase, isoform 1b, subunit 2): (TS28, RNA in situ) PMID:22522921
- Pafah1b3 (platelet-activating factor acetylhydrolase, isoform 1b, subunit 3): (TS28, RNA in situ) PMID:22522921
- Pls3 (plastin 3 (T-isoform)): (TS28, RNA in situ) PMID:21862448
- Slc17a5 (solute carrier family 17 (anion/sugar transporter), member 5): (TS28, immunohistochemistry) PMID:16023578
- Slc8a1 (solute carrier family 8 (sodium/calcium exchanger), member 1): (TS28, RNA in situ) PMID:21862448
- Tbr1 (T-box brain transcription factor 1): (TS28, RNA in situ) PMID:7619531
- Unc5c (unc-5 netrin receptor C): (TS28, RNA in situ) PMID:21862448

Structure: claustrum
Identifier: EMAPA:35244
Parent terms: part of basal ganglia
